octopamine receptor activity
Caenorhabditis elegans, Gene Ontology annotations

Combining with the biogenic amine octopamine to initiate a change in cell activity. Octopamine is found in both vertebrates and invertebrates and can have properties both of a hormone and a neurotransmitter and acts as an adrenergic agonist.

Identifier: GO:0004989
Parent terms: is a G protein-coupled amine receptor activity
Aspect: molecular function
Evidence codes: IBA biological aspect of ancestor; IDA direct assay; IEA electronic annotation

Genes annotated directly (6):
- ser-6 (G-protein coupled receptors family 1 profile domain-containing protein): enables, IDA PMID:22124329; IBA
- ser-3 (G-protein coupled receptors family 1 profile domain-containing protein): enables, IDA PMID:18033297; IBA
- tag-89 (G-protein coupled receptors family 1 profile domain-containing protein): enables, IBA
- tyra-3 (G-protein coupled receptors family 1 profile domain-containing protein): enables, IBA
- octr-1 (G-protein coupled receptors family 1 profile domain-containing protein): enables, IDA PMID:22124329
- ser-2 (G-protein coupled receptors family 1 profile domain-containing protein;Tyramine receptor Ser-2): enables, IEA
